# Charcot-Marie-Tooth disease axonal type 2S

Organism: Xenopus laevis
Source: Alliance of Genome Resources disease annotations
Evidence codes: IEA electronic annotation

A Charcot-Marie-Tooth disease type 2 that has material basis in homozygous or compound heterozygous mutation in the IGHMBP2 gene on chromosome 11q13.

Associated genes (1):
- ighmbp2.L (immunoglobulin mu DNA binding protein 2 L homeolog): implicated via orthology, IEA based on IGHMBP2 (Hsa)

Identifier: DOID:0110171
Synonyms: autosomal recessive axonal Charcot-Marie-Tooth type 2S; CHARCOT-MARIE-TOOTH DISEASE, AXONAL, AUTOSOMAL RECESSIVE, TYPE 2S; Charcot-Marie-Tooth disease type 2S; Charcot-Marie-Tooth neuropathy, type 2S; CMT2S
Parent terms: is a Charcot-Marie-Tooth disease type 2; is a autosomal recessive disease
